Organism: Mus musculus
Source: miEAA, miRTarBase mature

microRNAs (15):
mmu-miR-466f-3p, mmu-miR-362-5p, mmu-miR-297c-5p, mmu-miR-466i-3p, mmu-miR-7b-5p, mmu-miR-467f, mmu-miR-329-3p, mmu-miR-679-5p, mmu-miR-297b-5p, mmu-miR-297a-5p, mmu-miR-468-3p, mmu-miR-881-3p, mmu-miR-181a-5p, mmu-miR-451a, mmu-miR-362-3p

microRNA set: Xiap
